Organism: Rattus norvegicus
Source: Gene Ontology annotations
Aspect: biological process
Evidence codes: IEA electronic annotation; IMP mutant phenotype; ISO sequence orthology; ISS sequence or structural similarity

Genes annotated directly (3):
- Aimp1 (aminoacyl tRNA synthetase complex-interacting multifunctional protein 1): involved in, ISO
- Ffar4 (free fatty acid receptor 4): involved in, ISS; IEA; ISO
- Irs1 (insulin receptor substrate 1): involved in, IMP PMID:12435589

GO term: positive regulation of glucagon secretion
Any process that activates or increases the frequency, rate or extent of the regulated release of glucagon.
Identifier: GO:0070094
Synonyms: up regulation of glucagon secretion; up-regulation of glucagon secretion; upregulation of glucagon secretion
Parent terms: is a regulation of glucagon secretion; is a positive regulation of peptide hormone secretion
Regulates: positively regulates glucagon secretion
